microRNA set: plus-end directed microfilament motor activity (GO:0060002)
Species: Homo sapiens
Database: miEAA, GO Annotations indirect mature

microRNAs (95):
hsa-miR-139-3p, hsa-miR-5011-3p, hsa-miR-3692-5p, hsa-let-7g-3p, hsa-miR-2681-5p, hsa-miR-6131, hsa-miR-138-5p, hsa-miR-520d-5p, hsa-miR-155-5p, hsa-miR-203a-5p, hsa-miR-3910, hsa-miR-1270, hsa-miR-4531, hsa-miR-6771-3p, hsa-miR-4477b, hsa-miR-370-3p, hsa-miR-218-1-3p, hsa-miR-5007-5p, hsa-miR-4667-3p, hsa-miR-575, hsa-miR-4475, hsa-miR-524-5p, hsa-miR-19b-2-5p, hsa-miR-494-5p, hsa-miR-124-3p,
hsa-miR-4763-5p, hsa-miR-4276, hsa-miR-550a-3-5p, hsa-let-7c-3p, hsa-miR-33b-3p, hsa-miR-129-5p, hsa-miR-19b-1-5p, hsa-miR-5688, hsa-miR-6792-3p, hsa-miR-218-5p, hsa-miR-3680-3p, hsa-miR-924, hsa-miR-620, hsa-miR-133a-5p, hsa-miR-148b-3p, hsa-miR-6893-3p, hsa-miR-7850-5p, hsa-miR-1271-3p, hsa-miR-550a-5p, hsa-miR-6849-3p, hsa-miR-323b-5p, hsa-miR-4684-5p, hsa-miR-3918, hsa-miR-450b-5p, hsa-miR-6749-3p,
hsa-miR-495-3p, hsa-miR-6805-3p, hsa-miR-3613-5p, hsa-miR-4797-5p, hsa-miR-3127-5p, hsa-miR-152-3p, hsa-miR-493-5p, hsa-miR-507, hsa-miR-148a-3p, hsa-let-7a-2-3p, hsa-miR-4731-3p, hsa-miR-515-3p, hsa-miR-410-5p, hsa-miR-758-5p, hsa-miR-431-5p, hsa-miR-519e-3p, hsa-miR-3675-3p, hsa-miR-6795-3p, hsa-miR-4326, hsa-miR-4524a-3p, hsa-miR-6858-3p, hsa-miR-4786-5p, hsa-miR-3190-5p, hsa-miR-183-5p, hsa-miR-30a-5p,
hsa-miR-3065-5p, hsa-miR-4801, hsa-miR-19a-5p, hsa-miR-5691, hsa-miR-4676-5p, hsa-miR-6894-3p, hsa-miR-6887-3p, hsa-miR-4691-5p, hsa-miR-484, hsa-miR-506-3p, hsa-miR-4328, hsa-miR-409-3p, hsa-miR-3926, hsa-miR-4272, hsa-miR-4666b, hsa-miR-6826-3p, hsa-miR-548s, hsa-miR-26a-5p, hsa-miR-7856-5p, hsa-miR-557
